# GO0050772 positive regulation of axonogenesis

Organism: Rattus norvegicus
Source: miEAA, miRWalk GO mature

microRNAs (1):
rno-miR-21-5p
